Organism: Rattus norvegicus
Source: miEAA, GO Annotations indirect mature

microRNAs (2):
rno-miR-93-5p rno-miR-106b-5p

microRNA set: negative regulation of tau-protein kinase activity (GO:1902948)
